Organism: Homo sapiens
Source: DSigDB
Evidence: ChEMBL activity

Targets (1):
- EHMT2 (euchromatic histone lysine methyltransferase 2): Potency 50118.7 nM

Compound: 38194-50-2
